Organism: Mus musculus
Source: Mouse Genome Informatics, Mammalian Phenotype annotations of single-gene genotypes

Genes whose perturbation gives this phenotype (59):
- Abca4 (ATP-binding cassette, sub-family A member 4): Abca4<tm1Ght>/Abca4<tm1Ght> PMID:10412977
- Abcb5 (ATP-binding cassette, sub-family B member 5): Abcb5<tm1.2Nyf>/Abcb5<tm1.2Nyf> PMID:25030174
- Agpat3 (1-acylglycerol-3-phosphate O-acyltransferase 3): Agpat3<tm1a(EUCOMM)Wtsi>/Agpat3<tm1a(EUCOMM)Wtsi> PMID:28578316
- Agtpbp1 (ATP/GTP binding protein 1): Agtpbp1<pcd-5J>/Agtpbp1<pcd-5J> PMID:16465590
- Aipl1 (aryl hydrocarbon receptor-interacting protein-like 1): Aipl1<tm1Visu>/Aipl1<tm1Visu> PMID:15365178
- Alcam (activated leukocyte cell adhesion molecule): Alcam<tm1Jawe>/Alcam<tm1Jawe> PMID:15345243
- Arl2bp (ADP-ribosylation factor-like 2 binding protein): Arl2bp<em1Visu>/Arl2bp<em1Visu> PMID:29718757
- Atf6 (activating transcription factor 6): Atf6<tm1.1Rjk>/Atf6<tm1.1Rjk> PMID:26029869
- Bbs1 (Bardet-Biedl syndrome 1): Bbs1<tm1Vcs>/Bbs1<tm1Vcs> PMID:26216965
- Bbs10 (Bardet-Biedl syndrome 10): Bbs10<tm1.2Vmar>/Bbs10<tm1.2Vmar> PMID:26273430
- Bbs4 (Bardet-Biedl syndrome 4): Bbs4<Gt1Nk>/Bbs4<Gt1Nk> PMID:16794820
- Cc2d2a (coiled-coil and C2 domain containing 2A): Cc2d2a<tm1Asw>/Cc2d2a<tm1Asw> PMID:24947469
- Ccdc66 (coiled-coil domain containing 66): Ccdc66<Gt(E021F10)Wrst>/Ccdc66<Gt(E021F10)Wrst> PMID:21680557
- Cep290 (centrosomal protein 290): Cep290<rd16>/Cep290<rd16> PMID:21245082
- Cep78 (centrosomal protein 78): Cep78<em1Xjg>/Cep78<em1Xjg> PMID:36756949
- Cfap418 (cilia and flagella associated protein 418): Cfap418<em3Jyang>/Cfap418<em3Jyang> PMID:29440555
- Chm (CHM Rab escort protein): Chm<tm1.3Seab>/Chm<+> PMID:16410831
- Clcn2 (chloride channel, voltage-sensitive 2): Clcn2<nmf240>/Clcn2<nmf240> PMID:20071672; Clcn2<tm1Tjj>/Clcn2<tm1Tjj> PMID:11250895
- Crx (cone-rod homeobox): Crx<tm1Clc>/Crx<tm1Clc> PMID:15676071; Crx<tm1Clc>/Crx<+> PMID:10581037
- Cyp4v3 (cytochrome P450, family 4, subfamily v, polypeptide 3): Cyp4v3<em1Xsu>/Cyp4v3<em1Xsu> PMID:35230417
- Elovl4 (ELOVL fatty acid elongase 4): Elovl4<tm1Rayy>/Elovl4<+> PMID:17003453; Elovl4<tm1Kzh>/Elovl4<+> PMID:17254625
- Fam161a (family with sequence similarity 161, member A): Fam161a<Gt(462E7)Cmhd>/Fam161a<Gt(462E7)Cmhd> PMID:24833722
- Fscn2 (fascin actin-bundling protein 2): Fscn2<tm2Sykk>/Fscn2<tm2Sykk> PMID:16043865
- Gnat2 (G protein subunit alpha transducin 2): Gnat2<cpfl3>/Gnat2<cpfl3> PMID:17065522
- Guca1a (guanylate cyclase activator 1a (retina)): Guca1a<tm1Itl>/Guca1a<tm1Itl> PMID:23082185
- Hsp90aa1 (heat shock protein 90, alpha (cytosolic), class A member 1): Hsp90aa1<Tg(Tyr)2396BOve>/Hsp90aa1<Tg(Tyr)2396BOve> PMID:31408169
- Ift56 (intraflagellar transport 56): Ift56<hop>/Ift56<hop> PMID:25340710
- Impg1 (interphotoreceptor matrix proteoglycan 1): Impg1<em1Visu>/Impg1<em1Visu> PMID:32265257
- Lca5 (Leber congenital amaurosis 5 (human)): Lca5<Gt(AG0283)Wtsi>/Lca5<Gt(AG0283)Wtsi> PMID:21606596
- Lmo7 (LIM domain only 7): Lmo7<tm1Tilg>/Lmo7<tm1Tilg> PMID:12761045
- Lztfl1 (leucine zipper transcription factor-like 1): Lztfl1<tm1e(KOMP)Wtsi>/Lztfl1<tm1e(KOMP)Wtsi> PMID:26216965
- Mertk (MER proto-oncogene tyrosine kinase): Mertk<tm1Grl>/Mertk<tm1Grl> PMID:16901715; Mertk<tm1Gkm>/Mertk<tm1Gkm> PMID:12556419
- Mfrp (membrane frizzled-related protein): Mfrp<rdx>/Mfrp<rdx> PMID:21810984
- Nphp4 (nephronophthisis 4 (juvenile) homolog (human)): Nphp4<nmf192>/Nphp4<nmf192> PMID:21078623
- nr (nervous): nr/nr PMID:1196386
- Nrl (neural retina leucine zipper gene): Nrl<tm1Asw>/Nrl<tm1Asw> PMID:11694879; Nrl<tm1Asw>/Nrl<tm1Asw> PMID:21659555
- Pde6b (phosphodiesterase 6B, cGMP, rod receptor, beta polypeptide): Pde6b<rd1>/Pde6b<rd1> PMID:5009246
- Pfdn5 (prefoldin 5): Pfdn5<nmf5a>/Pfdn5<nmf5a> PMID:20956523
- Prcd (photoreceptor disc component): Prcd<tm1Vya>/Prcd<tm1Vya> PMID:31189593
- Prkcq (protein kinase C, theta): Prkcq<rpea1>/Prkcq<rpea1> PMID:27603725
- Prph2 (peripherin 2): Prph2<Rd2>/Prph2<+> PMID:3830736; Prph2<tm1Nmc>/Prph2<+> PMID:11978760; Prph2<tm1.1Itl>/Prph2<+> PMID:25001182; 5 more
- Ptpn6 (protein tyrosine phosphatase, non-receptor type 6): Ptpn6<me-v>/Ptpn6<me-v> PMID:16505059
- Rbp1 (retinol binding protein 1, cellular): Rbp1<tm1Ipc>/Rbp1<tm1Ipc> PMID:10487743
- Rbp3 (retinol binding protein 3, interstitial): Rbp3<tm1Gil>/Rbp3<tm1Gil> PMID:9614228
- Reep6 (receptor accessory protein 6): Reep6<em1Ruch>/Reep6<em1Ruch> PMID:27889058
- Rho (rhodopsin): Rho<tm2(RHO/GFP)Jhw>/Rho<tm2(RHO/GFP)Jhw> PMID:16979686; Rho<Tvrm4>/Rho<+> PMID:20207741
- Rorb (RAR-related orphan receptor beta): Rorb<hstp-2J>/Rorb<hstp-2J> PMID:37300435
- Rp1 (retinitis pigmentosa 1 (human)): Rp1<tm1Jnz>/Rp1<tm1Jnz> PMID:11960024; Rp1<tm1Eap>/Rp1<tm1Eap> PMID:15269252; Rp1<tm1Jnz>/Rp1<tm1Eap> PMID:15269252; 3 more
- Rp1l1 (retinitis pigmentosa 1 homolog like 1): Rp1l1<tm1Jnz>/Rp1l1<tm1Jnz> PMID:19657028
- Rpe65 (retinal pigment epithelium 65): Rpe65<tm1Lrcb>/Rpe65<tm1Lrcb> PMID:17933883
- Rpgr (retinitis pigmentosa GTPase regulator): Rpgr<tm1Wbrg>/Rpgr<tm1Wbrg> PMID:20007830
- Rpgrip1 (retinitis pigmentosa GTPase regulator interacting protein 1): Rpgrip1<tm1Tili>/Rpgrip1<tm1Tili> PMID:12651948
- Rs1 (retinoschisis (X-linked, juvenile) 1 (human)): Rs1<tmgc1>/Rs1<tmgc1> PMID:16088326
- Rtbdn (retbindin): Rtbdn<tm1.1Itl>/Rtbdn<tm1.1Itl> PMID:29079576
- Sema4a (sema domain, immunoglobulin domain (Ig), transmembrane domain (TM) and short cytoplasmic domain, (semaphorin) 4A): Sema4a<Gt(OST393408)Lex>/Sema4a<Gt(OST393408)Lex> PMID:15277503; Sema4a<tm3.1Akum>/Sema4a<tm3.1Akum> PMID:23360997
- Slc24a1 (solute carrier family 24 (sodium/potassium/calcium exchanger), member 1): Slc24a1<tm1Xen>/Slc24a1<tm1Xen> PMID:26246500
- Tub (TUB bipartite transcription factor): Tub<tub>/Tub<tub> PMID:7479945
- Tulp1 (TUB like protein 1): Tulp1<tm1Pjn>/Tulp1<tm1Pjn> PMID:10607826
- Uchl3 (ubiquitin carboxyl-terminal esterase L3 (ubiquitin thiolesterase)): Uchl3<tm1Tilg>/Uchl3<tm1Tilg> PMID:16816367

Further genes annotated to more specific terms (84):
Nxnl2 Bbs12 Atp8a2 Pank2 Ush2a Crb1 hug Slc4a7 Stra6 Samd7 Rbp4 Mitf Rdh12 Mirc40 Lamb2 Saxo6 Pde6g Ndp Sdccag8 Cx3cr1 Fam151b Grk1 Kcnb1 Prom1 Bsg
Arl3 Epg5 Oat Slc7a14 Cngb3 Ppargc1a Chd7 Cnga1 Fmr1 Irs2 Asic3 Cd36 Bbs7 Clcn7 Rab28 Atxn7 Syne2 Gnat1 Cln8 Naglu Nr2e3 Clcn3 Asrgl1 Mef2d Pde6a
Ahi1 Nphp1 Rom1 Pex1 Opn1sw Lpcat1 Gngt1 Ldlr Cngb1 Atp1b2 Pde6d Bbs2 Cerkl Cabp4 Arl6 Msi1 Sag Nmnat1 Pcare Kcnv2 Nr2e1 Cfh Whrn Cnga3 Ntrk2
Gucy2e Rp2 Lrat Tubgcp4 Eml1 Mfsd2a C1qtnf5 Mtnr1a Arsg

Phenotype: abnormal photoreceptor outer segment morphology
any structural anomaly of the photoreceptor region that is rich in the visual pigment rhodopsin
Identifier: MP:0003729
Synonyms: abnormal photoreceptor outer segments
Parent terms: is a abnormal retina photoreceptor morphology
Child terms with annotated genes: abnormal retina cone cell outer segment morphology (19); abnormal retina rod cell outer segment morphology (31); photoreceptor outer segment degeneration (27); disorganized photoreceptor outer segment (36); abnormal photoreceptor outer segment size (79); abnormal photoreceptor outer segment disc membrane morphology (8); abnormal photoreceptor outer segment number (20)
